Organism: Rattus norvegicus
Source: Rat Genome Database disease ontology annotations
Evidence codes: ISO sequence orthology; ISS sequence or structural similarity

Genes annotated directly (2):
- Col13a1 (collagen type XIII alpha 1 chain): ISO from OMIM; ISO from ClinVar PMID:16199547; ISS from MouseDO
- Rad52 (RAD52 DNA repair protein): ISO from ClinVar PMID:25741868

Disease: congenital myasthenic syndrome 19
A congenital myasthenic syndrome characterized by autosomal recessive inheritance of defects in the neuromuscular junction resulting in generalized muscle weakness, exercise intolerance, and respiratory insufficiency that has material basis in homozygous mutation in the COL13A1 gene on chromosome 10q22.
Identifier: DOID:0110673
Synonyms: CMS19; COL13A1-RELATED CONDITION
Parent terms: is a autosomal recessive disease; is a congenital myasthenic syndrome
